# competition

Organism: Homo sapiens
Source: Harmonizome dataset GeneRIF Biological Term Annotations
Set type: biological term
Association: gene-biological term associations from literature-supported statements describing functions of genes
Measurement: association by literature curation

Genes (116):
AKT1S1, APOC3, AR, ARRB2, ATF2, BMP4, BRAF, BTRC, CACNA2D1, CAMP, CBX3, CCL19, CCR2, CD209, CD2AP, CDC27, CDCA7L, CDH1, CDH4, CDH5, CDK2, CDKN3, COX4I1, CREBBP, CSF1R,
CTNND1, CYGB, CYP1A1, CYP1A2, DCAF4, DEFB106A, DES, DGKE, DKK1, DRD2, EGFR, EP300, FBLIM1, FGF2, FGFR2, FLNA, GFI1, GNAS, GRB2, GRIK2, GRK2, GSTP1, HBE1, HDLBP, HFE,
HIF1A, HIF1AN, HIVEP3, HOXA9, IFNAR2, IL1RN, IRF1, ITGB7, JUN, JUND, KLF4, KLHL24, KRAS, LCK, LTF, MAPK8, MAPK9, MMP9, MTOR, MYH9, NCOA4, NEWENTRY, NPHS1, NPHS2, NR2F2,
OXT, PADI3, PAX3, PDIA2, PIAS3, PICK1, PLCG1, POU2F3, PPP1R12A, PSIP1, PTBP1, PTEN, PTX3, RACK1, RB1, RIGI, S100A9, SERPIND1, SH3KBP1, SKI, SKIL, SMN2, SP1, SP3, SSB,
STAT3, TGFB1, THBD, TNF, TNFAIP6, TNFRSF10B, TNFRSF10C, TOMM20, TOMM70, TP53, TP63, TP73, TPT1, VHL, WAS, ZBTB7A
